Organism: Homo sapiens
Source: Harmonizome dataset DISEASES Text-mining Gene-Disease Association Evidence Scores
Set type: disease
Association: gene-disease associations from automated text-mining of biomedical literature
Measurement: association by text-mining

Genes (39):
TBP, ADA, AQP10, ABCB8, OR2H2, ALB, PSMB9, ABCF2, HSF2, CD53, ALPG, ALPP, ALPL, SMUG1, TADA1, CRP, ALAS1, ABCA3, HGS, MCRIP2, IL23A, NOD2, CD79A, PLA2G4A, ABCC4,
ABCC6, CD4, SDC1, IL2RA, HPSE, GGT1, TNFRSF1B, IL2, S100A9, ABCA1, F2, THY1, FBXL20, GOT1

Gene list: gastrointestinal tuberculosis
An abdominal tuberculosis that results_in infection located_in gastrointestinal tract. The infection has_symptom abdominal pain, has_symptom weight loss, has_symptom fever, has_symptom anorexia, has_symptom change in bowel habits, has_symptom nausea, and has_symptom vomiting. (Human Disease Ontology, DOID_404)
